nutrient uptake: decreased rate (histidine)
Saccharomyces cerevisiae S288C, Saccharomyces Genome Database phenotype annotations

Parent terms: is a nutrient uptake: decreased rate

Genes whose perturbation gives this phenotype (2):
- MEH1 (Meh1p): null, classical genetics, high pressure (25MPa), uptake of histidine at atmospheric pressure was significantly diminished in the null mutant after in PMID:18245339; null, classical genetics, reduced temperature (15°C), uptake of histidine at 24 deg C. was significantly diminished in the null mutant after release from  PMID:18245339
- GTR1 (Rag GTPase GTR1): null, classical genetics, high pressure (25MPa), uptake of histidine at atmospheric pressure was significantly diminished in the null mutant after in PMID:18245339; null, classical genetics, reduced temperature (15°C), uptake of histidine at 24 deg C. was significantly diminished in the null mutant after release from  PMID:18245339
